# regulation of interleukin-1 beta production (GO:0032651)

Organism: Homo sapiens
Source: miEAA, GO Annotations mature

microRNAs (1):
- hsa-miR-361-5p
